GO term: fatty acid 2-hydroxylase activity
Species: Xenopus laevis
Database: Gene Ontology annotations
Description: Catalysis of the hydroxylation of the C-2 position in a fatty acid. The 2-hydroxylation may occur on free fatty acids or within the fatty acyl chain of a sphingolipid.
Identifier: GO:0080132
Synonyms: fatty acid alpha-hydroxylase activity
Parent terms: is a oxidoreductase activity, acting on paired donors, with incorporation or reduction of molecular oxygen, another compound as one donor, and incorporation of one atom of oxygen
Aspect: molecular function
Evidence codes: IEA electronic annotation

Genes annotated directly (2):
- fa2h.L (fatty acid 2-hydroxylase L homeolog): enables, IEA
- fa2h.S (fatty acid 2-hydroxylase S homeolog): enables, IEA
